Organism: Homo sapiens
Source: Harmonizome dataset DGIdb Drug Targets 2026
Set type: drug
Association: protein-drug associations by data aggregation and curation
Measurement: association by data aggregation

Genes (7):
F2RL1, HLA-B, CYP2C9, CYP2C19, CYP1A2, CYP2D6, CYP3A4

Set: MINOCYCLINE
A tetracycline analogue having a dimethylamino group at position 7 and lacking the methyl and hydroxy groups at position 5. (Chemical Entities of Biological Interest Ontology, CHEBI_50694)
Link: https://dgidb.org/results?searchType=drug&searchTerms=MINOCYCLINE
